large anterior fontanelle
Mus musculus, Mouse Genome Informatics, Mammalian Phenotype annotations of single-gene genotypes

enlarged diamond-shaped membranous interval at the junction of the coronal, sagittal and metopic sutures of the cranium

Identifier: MP:0000085
Synonyms: enlarged anterior fontanelle; enlarged frontal fontanelle; large anterior fontanel; large frontal fontanelle
Parent terms: is a abnormal anterior fontanelle morphology; is a large fontanelles

Genes whose perturbation gives this phenotype (9):
- Crebbp (CREB binding protein): Crebbp<Gt(U-San)112Imeg>/Crebbp<+> PMID:9949198; Crebbp<tm1Sis>/Crebbp<+> PMID:9294190
- Dlx5 (distal-less homeobox 5): Dlx5<tm1Levi>/Dlx5<tm1Levi> PMID:10433909
- Dnmt3b (DNA methyltransferase 3B): Dnmt3b<tm6Enl>/Dnmt3b<tm6Enl> PMID:16501171
- Ibsp (integrin binding sialoprotein): Ibsp<tm1Jeau>/Ibsp<tm1Jeau> PMID:25963390
- Itgb1bp1 (integrin beta 1 binding protein 1): Itgb1bp1<tm1Ref>/Itgb1bp1<tm1Ref> PMID:17567669
- Msx1 (msh homeobox 1): Msx1<tm1Rilm>/Msx1<tm1Rilm> PMID:7914451
- Runx2 (runt related transcription factor 2): Runx2<tm1Ldq>/Runx2<tm1Ldq> PMID:15007057
- Sh3pxd2b (SH3 and PX domains 2B): Sh3pxd2b<tm1.1Arte>/Sh3pxd2b<tm1.1Arte> PMID:27711054
- sho (shorthead): sho/sho PMID:13893329
